Organism: Homo sapiens
Source: Harmonizome dataset COSMIC Cell Line Gene Mutation Profiles
Set type: cell line
Association: gene-cell line associations by mutation of gene in cell line
Measurement: gene mutation by data aggregation

Genes (632):
SMPD1 CR1L STXBP1 FMNL2 NUB1 HOXB13 BIRC6 CD33 ZNF714 HOXB9 ADCY8 USH2A MYBBP1A DOCK2 SLMAP UPK1A DIP2B OLAH IQCE ZFP57 CXADR AVIL BCAT1 PLEKHA6 SLC17A3
YTHDF2 ABCC10 CSMD1 SLC18A3 FSIP2 DNAH1 SYT8 OR1B1 TRNT1 TOR1AIP1 DNAH10 FEZF2 SACS BRD1 NPAS4 FAM161A CDH26 THSD7A CAPN3 PCDHGB2 EGFLAM LARGE1 SNX9 MTA1 PLAGL2
PPEF2 RPTOR MTUS2 COL4A6 VMP1 EFCAB14 EXOG LRRC8A CACNA1H KMT2C HS6ST2 LRRC14 CPAP ADGRL2 BMAL1 OXR1 SPTBN2 ANKRD36C IL10RA RGS22 MGAT5B TBX18 NOC3L NBR1 RIMS2
PLIN3 SCYL2 MARVELD3 MYO1F RNF128 KIFC3 GEMIN6 COL6A5 MAGEB18 CATSPER1 WDR27 SMYD4 ZNF234 FOCAD APC GRIA1 CCDC78 ZCWPW1 CRYBG1 CPAMD8 ZNF366 PIGQ VWA3B COL19A1 SPICE1
AQP8 EIF4G1 LCP2 ACP3 SLC27A1 ERC2 DBT NPR1 TARS1 OR2T34 SMC1A LILRB1 ERVW-1 RTTN LILRB3 NLRP1 MOXD1 TTC8 PCDHA7 KRT73 ZFAT MGAT4B GRM1 ECPAS EFCAB9
FOXH1 DOK3 ITGA3 CLEC14A OR2B11 MUC16 OR52N1 MAST1 ECM1 PPP1R12C ANK3 PCP2 MAPK7 ZBTB41 DPYSL4 UGGT2 RBM25 LRRK2 TFRC NOX4 LRRC8B RAD18 OR4C3 HCN1 TRUB2
MCL1 LIMCH1 ZSCAN1 ZDHHC5 SPATC1 PARP3 SMARCD2 BSG SYT7 SAMD9L LZIC SERPINB10 ADAMTS17 FRG1BP MARK3 CLEC16A RIN2 HSD3B1 SETD2 RALBP1 PTPRS RASIP1 CPNE3 ATAD3A HSPB9
RABEP1 RRAGD ADGRA1 SAAL1 ARFGAP1 RECQL4 MORN1 ZSCAN32 FGFRL1 H2AC21 DMRTB1 UNC79 OPRM1 COL1A1 CPSF2 CSMD3 CDK14 AFAP1L2 PCDHB11 KRT14 ZNF462 SLC47A1 GAS2 ZNF30 TP53
JMJD8 TRPA1 NSD1 SMYD5 ZNF780A LRP8 CEP170 SLC2A11 CSTF2 NELFCD ZNF616 HEBP1 JPH2 PROX1 SH3RF2 LRRC47 RDH8 ADAMTS5 BTN2A1 ARHGEF17 SLC25A37 CDHR5 LRRC53 CASK GIPR
DST DHX33 ARHGAP8 VRK1 OR4K5 NPNT VPS13D FAT2 FMN2 CADM3 KLF4 CLCN2 ZNF142 SCN1B PRCD AHNAK CPQ OR5AN1 EHD3 LAMB2 TDRD7 EXPH5 SPEF2 TNFSF18 SYNM
HLX RNF212 FLG2 CIT ZIC1 PCDHA3 RNF213 MARCHF4 CROCC LRP1B OR56A4 WDR54 OSR2 INO80B DSCAML1 KLB IFI27 MYPN TRAP1 FASN LPCAT2 OR2A4 DNAI3 SYBU FCRL4
USP31 ZNF217 KCNV2 DOC2B PSMD3 ZNF268 CR1 PLXNB2 RNF43 ARFGEF3 CLTC OR51A2 STARD7 AKAP13 SLC38A7 HSPA1L ZBTB5 RMND1 DNAH11 FBXO47 PXYLP1 OR10H1 DLK2 PPP2R5B NMUR2
RAB3A STAT4 ABCC6 CDK6 KCNH3 HGS CD207 PLEC TP53BP1 SHOX2 TSPEAR PAX1 TBL3 SEC63 SLC7A9 HRNR SYNE3 LRRC8D ERO1A PIWIL1 ANO5 FAM133A ST6GALNAC6 GLUL PYHIN1
AKAP9 ZNF860 DCAF1 CUBN GTSE1 CCDC88C FLNC LPAR5 LRRC30 GNB5 SVEP1 PGR HCLS1 UNC13B ANKRD12 DNAJA1 NSUN2 AKAP6 SLC6A19 MYH10 CCNA2 RASGRP3 ANKRD42 FAM110B GOLGA2
CFH SCUBE3 MPEG1 EPG5 FAM13C DDX12P APCDD1L DPH1 UMODL1 DNAH17 TRIP11 MEGF8 KRT31 LGALS8 HUWE1 CDHR2 PKD1L1 NLRX1 TUSC3 CLPS SPNS3 IMPG1 KASH5 OR5M9 MXRA5
SLC45A2 TUT7 YLPM1 VIPAS39 SENP7 SIM1 TOR3A CYSLTR2 CYP27B1 MITF ADAMTS2 HECW1 SLC7A8 CADPS FRAS1 APOH SLC1A6 ATP6V1G2 SLC26A3 SLC5A9 FAM47C PCLO TSC22D2 TBCD NBPF3
KRTAP4-8 GUSB IQGAP3 KIF20B AXIN2 ATP5IF1 CHRNE CHID1 ADAMTS12 MYF6 CCDC144A DMRTC2 ACSM2B ADAM22 TTC3 PLEKHM1 FLG CRLF1 KRTAP10-7 CACNA1A SCRN1 REEP6 ATP13A2 DNAH2 B3GALT6
ANO6 GCDH ATP6V1C2 TSPAN32 SMARCA2 LNX1 PCDH17 MAPK6 ZSCAN22 ARSK DCUN1D1 MMACHC IFIT2 SCRT1 EPHA10 HEXD MORC3 EPHB2 GARIN6 LBP ERBB2 PADI2 CERKL UTP20 NCKAP5
PKD2L1 EPS8L1 FEZF1 ODAD1 TMEM215 PRG2 CALR3 CCR2 KRTAP10-6 IGSF3 CARMIL1 TMC2 OR4N4 NAGA UBASH3B C1QTNF8 MUC17 PCDH15 CXCL5 KCNF1 PLK3 TTN ULK1 ARMC3 SCN8A
POM121C PLPP4 CYP4F11 L3MBTL4 AHSA2P INPP5B DLG4 NEUROD4 IGHMBP2 TTC7A NACA ADAMTS19 CYP2A13 POU6F2 GRIN2A CSNK1D SLC22A7 FADS6 PLPPR5 ERMAP SLC39A1 SIGLEC5 SLCO2B1 PIP4K2C VSIG10L
ARHGAP17 PRKDC ADGRG1 IL22RA1 CAMTA2 OR2AJ1 ACSL6 UBLCP1 DDI2 PSAP HSF2 IGSF10 RFPL4B DYRK1B SRP72 DLGAP2 HTR5A CIITA GAL3ST2 NFYC CHRNG DOP1B FSCB NRAP PDE4DIP
PCDHA6 CALML6 HNRNPK RTEL1 MMP28 LRRC7 IFNL2 FPR2 SSX1 CD2AP SNAP91 INSR KLHL9 CT47B1 OR52N4 LRRC4B NCOA1 JAM3 ITIH2 SSTR2 SP4 DOCK9 RHOB GRM2 LMNTD1
ACOT7 NEB DMXL2 SWT1 CLASP2 LRRC37A2 CNOT2 PABPN1L RP1L1 TTLL11 SLC38A4 MGAT1 DSPP PIK3CD EIF3A FOXRED1 NCOR2 DONSON PLEKHA1 NALCN NAV1 IQCH RAB3IL1 COL7A1 NFKBIB
FUT2 RB1 TARBP2 NLGN4X KIR2DL3 SEL1L3 WHRN ANKRD30B GABRR3 ZNF628 RPS23 MTCL2 CBFA2T3 NPY1R PSTPIP1 MAMDC4 CACHD1 SPTBN5 AGRN DCHS1 UNC80 TRDN ACVRL1 SLC29A3 CAPN5
TMEM190 DLG5 KIF3C EXOSC10 PRR5-ARHGAP8 UBE2L6 DNAH14 PCDHGC3 ATAD5 ABCA13 FCGR1BP SLC5A8 NUP160 DTX2 IRAG2 MLLT6 RLN2 OR2M5 CSMD2 RNF145 RYR1 MUC4 OR10H4 SALL3 ADGRL4
CEP135 MLF1 SPTAN1 R3HDML CA2 MYO3B OGDH

Gene set: ECC10
A immortal human stomach-derived cell line cell that has the characteristics: Small cell gastrointestinal carcinoma with c-myc overexpression. Cell growth is slow. (Cell Line Ontology, CLO_0050796)
